Gene list: chit1
Organism: Homo sapiens
Source: Harmonizome dataset GeneRIF Biological Term Annotations
Set type: biological term
Association: gene-biological term associations from literature-supported statements describing functions of genes
Measurement: association by literature curation

Genes (7):
CCL18, CHI3L1, CHIA, CHIT1, MBL2, PIK3CG, PTK2B
